Organism: Homo sapiens
Source: Harmonizome dataset PFOCR Pathway Figure Associations 2023
Set type: pathway

Genes (15):
- GPT (glutamic--pyruvic transaminase)
- HDAC1 (histone deacetylase 1)
- SORBS2 (sorbin and SH3 domain containing 2)
- AR (androgen receptor)
- ESR1 (estrogen receptor 1)
- MYC (MYC proto-oncogene, bHLH transcription factor)
- CBLIF (cobalamin binding intrinsic factor)
- GAPDH (glyceraldehyde-3-phosphate dehydrogenase)
- INS (insulin)
- PPARA (peroxisome proliferator activated receptor alpha)
- PNPO (pyridoxamine 5'-phosphate oxidase)
- TH (tyrosine hydroxylase)
- APOA1 (apolipoprotein A1)
- FOS (Fos proto-oncogene, AP-1 transcription factor subunit)
- ACTB (actin beta)

Gene list: PMC3222593__F2
Pathway Studio® (Ariadne Genomics) was used to identify known relationships among human homologues of the genes identified as differentially regulated by ANOVA (Pathway Figure Optical Character Recognition, )
Study: PMC3222593
Link: https://pfocr.wikipathways.org/figures/PMC3222593__F2.html
